α-mangostin derivative 4e
Homo sapiens, Probes & Drugs

Targets (4):
- PDE7A (phosphodiesterase 7A): cellular pActivity 6.21
- PDE4B (phosphodiesterase 4B): cellular pActivity 8.05
- PDE5A (phosphodiesterase 5A): cellular pActivity 5.47
- PDE4D (phosphodiesterase 4D): inhibitor; biochemical pActivity 7.77; cellular pActivity 7.77
